Organism: Homo sapiens
Source: Enrichr library Tissue Protein Expression from ProteomicsDB
Set type: proteins with high abundance in a cell line or tissue by mass spectrometry
Resource: https://www.proteomicsdb.org/

Genes (301):
ABCC13, ABL2, ACAT1, ACSL4, AFF2, AFF4, AHNAK, ALOX5, AMOTL2, ANKRD33, ANKRD63, ANXA11, ANXA2P2, ANXA6, AP3D1, ARAP2, ARHGEF25, ARID1B, ASB11, ASTE1, ATAD3A, ATG9B, ATP5F1A, AVPR1B, AZI2,
BAG5, BANK1, BARX1, BAZ2B, BDKRB1, BLK, BORCS7, BRAT1, BRD3, BRD4, BTF3, BTK, CACNG1, CAMK2A, CAMK2D, CAPG, CARNS1, CASTOR3P, CAT, CBLC, CBR4, CCKAR, CCR5, CCT2, CDC14B,
CDH23, CDK13, CDK5, CDKL2, CENPF, CFAP52, CNOT10, CNTF, COL6A5, COPB1, COPB2, CORO7, COX5B, COXFA4, CRCT1, CSK, CSNK2A2, CST11, CSTF3, CYB5R5, CYBB, CYP4A22, CYP4Z2P, DARS1, DCXR,
DDR1, DGLUCY, DHRS7C, DLAT, DLD, DLEC1, DNAH10, DNAJA2, DNASE2B, EBPL, EEF1D, ERVW-1, EVL, FAM184B, FAM27D1, FCRL6, FECH, FER, FGF21, FGR, FLG, FLOT1, FN3KRP, FSIP2, GALR3,
GCM2, GHSR, GMIP, GNAQ, GNAS, GNL1, GOT2, GRIN2D, GSK3B, GSN, HACD4, HADHB, HBB, HIP1R, HNRNPD, HNRNPUL1, HOXC4, HRNR, HSPA9, HTN3, HTR6, ID2B, IFNA14, IGSF22, IKBKE-AS1,
IL16, IMMT, INCA1, INS, INSYN2B, INTS1, IPO7, IQCE, IQGAP1, ISM2, ITK, ITPR1, JAK1, JAK3, KHDRBS1, KIR3DX1, KPRP, KRT2, KRT36, KRT9, KRTAP8-1, LDHA, LHPP, LIMK2, LINC00299,
LINC00313, LONRF3, LRRC45, LY6G6C, LYN, MAEA, MAGEB6, MAP4K1, MAP4K4, MAPK7, MARK2, MDH1, MEPCE, MFSD2A, MICAL3, MKI67, MKX, MLLT10, MMD, MNAT1, MRM2, MS4A7, MTSS1, MYO5A, NDUFA10,
NDUFV1-DT, NLGN2, NPHS1, NPPB, NQO2, NUDT14, NUDT2, NUMA1, OPN1SW, OR10G6, OR2A5, OR4K13, OR52R1, OR8S1, OSBP, OXER1, PANX2, PCDHGA6, PDHB, PGGHG, PIK3C2B, PLEK, PLEKHG7, PLEKHH2, PRAG1,
PRB2, PRKAG1, PRKCD, PRR9, PRRT2, PSG6, PTK2, PTPN23, PTPN9, PTPRN2, PTPRU, RBM14, RCC2, RFC1, RIN1, RIPK2, RNF125, RNF213, RPN1, RPS16, RPS4X, RPS6, RPS7, RTF1, SDHA,
SERPINB9, SIGLEC8, SLC24A3, SLC28A2, SLC28A3, SLC30A2, SLC6A11, SLC6A16, SMAD7, SPMAP2, SPMIP2, SPRR4, SPTAN1, SPTBN1, SRC, SSTR2, STOM, STOML2, SYCE1L, SYCP2, SYNGR2, TADA3, TBK1, TBL1Y, TEC,
TEX11, THBS1, THOC2, TIAL1, TIAM1, TIMM29, TKFC, TM6SF2, TMEM108, TMEM182, TMEM244, TMEM270, TMEM86A, TMSB4Y, TNFSF12, TNK2, TRAF2, TRIM7, TSC22D4, TTC14, TTC3, TUBA4B, TXNDC17, UBA5, UBASH3B,
UBD, UBR1, UHMK1, VAV1, VWA2, WDFY4, WDR1, WEE1, WFDC5, XRN1, YWHAG, ZC3HAV1, ZDHHC19, ZFP82, ZG16B, ZNF200, ZNF264, ZNF271P, ZNF337, ZNF430, ZNF525, ZNF556, ZNF568, ZNF814, ZNF850,
ZNRF4

Gene set: B-lymphocyte
